# MP_BROAD_LIMB_BUDS

Organism: Mus musculus
Source: MSigDB 2026.2.Mm, Mammalian Phenotype Ontology

increased anterior-posterior width of the mesenchymal outgrowth on the lateral trunk of the embryo that develops into the limbs

Members (7):
- Tmem107 (transmembrane protein 107)
- Bmp7 (bone morphogenetic protein 7)
- Ift88 (intraflagellar transport 88)
- Intu (inturned planar cell polarity protein)
- Fgfr1 (fibroblast growth factor receptor 1)
- Smo (smoothened, frizzled class receptor)
- Rpgrip1l (Rpgrip1-like)

Exact source: MP:0004574
